# itraconazole

Organism: Homo sapiens
Source: DrugCentral

Targets (8):
- ADRB2 (adrenoceptor beta 2): pKi 6.3; gpcr
- AVPR2 (arginine vasopressin receptor 2): pIC50 6.1; gpcr
- CCR4 (C-C motif chemokine receptor 4): pIC50 6.7; gpcr
- CXCR1 (C-X-C motif chemokine receptor 1): pIC50 7; gpcr
- CYP3A4 (cytochrome P450 family 3 subfamily A member 4): pIC50 6.046; enzyme
- CYP51A1 (cytochrome P450 family 51 subfamily A member 1): pIC50 5.44; enzyme
- CYP8B1 (cytochrome P450 family 8 subfamily B member 1): pIC50 5.33; enzyme
- FYN (FYN proto-oncogene, Src family tyrosine kinase): pIC50 5.41; kinase
